Organism: Homo sapiens
Source: Enrichr library BioPlex 2017
Set type: proteins that physically interact with the named protein or belong to its complex
Resource: http://bioplex.hms.harvard.edu/

Genes (13):
- TSSC4 (tumor suppressing subtransferable candidate 4)
- HDAC11 (histone deacetylase 11)
- SNRNP40 (small nuclear ribonucleoprotein U5 subunit 40)
- JPH4 (junctophilin 4)
- SNRPG (small nuclear ribonucleoprotein polypeptide G)
- DDX23 (DEAD-box helicase 23)
- KIAA1143 (KIAA1143)
- SNRPN (small nuclear ribonucleoprotein polypeptide N)
- JMJD6 (jumonji domain containing 6, arginine demethylase and lysine hydroxylase)
- SLC22A23 (solute carrier family 22 member 23)
- RSRC1 (arginine and serine rich coiled-coil 1)
- SNRPE (small nuclear ribonucleoprotein polypeptide E)
- SNRPF (small nuclear ribonucleoprotein polypeptide F)

Gene list: GCFC1
